periventricular stratum of r7BM
Mus musculus, Enrichr library Allen Brain Atlas

Set type: genes expressed above or below the brain average in a brain structure
Resource: http://www.brain-map.org/

Up-regulated or higher (301):
Abca13, Abcb8, Acad8, Acadl, Ace, Acly, Acp6, Acsm5, Adamts10, Adamts12, Adamts6, Adap2, Agpat3, Aldoc, Amhr2, Ankrd55, Antkmt, Aqp5, Aqp9, Arhgap28, Asb14, Asnsd1, Atp5mc1, Atp8a2, Avpr1a,
B3gnt8, Baz2b, Bdkrb2, Bivm, C1qtnf3, C2ORF88, C9ORF89, Capn1, Carmil2, Catsper2, Ccdc127, Ccdc61, Cdc25a, Cdca4, Cdhr3, Cdkn2b, Cep57, Cisd3, Clybl, Cnga4, Col13a1, Col24a1, Col8a1, Cox16, Cradd,
Crat, Crh, Csf2ra, Csrp2, Cst11, Cstb, Ctrl, Dcdc5, Ddr1, Dgat1, Dgka, Dgkq, Dhx29, Dlec1, Dnajb7, Dnajc5b, Dppa4, Drc11, Dsc2, Dtd1, Edaradd, Edem1, Edil3, Efhd1, Ehmt1,
Eif3f, Elf4, Elovl7, Emp1, Endog, Entpd2, Esrrb, Etfrf1, Exoc5, Exog, Eya4, Fam124b, Fam3b, Fam76b, Fau, Fbxw8, Fez2, Fggy, Folr2, Frem1, Frrs1, Frs3, Fxyd3, Fzd4, Gabra6,
Gas2l1, Gba1, Gbx2, Gcnt3, Gfra3, Gmps, Gpr141, Gpr82, Grin3b, Gzmk, H1f8, Hax1, Hcrtr2, Hmmr, Id1, Ifngr1, Impg1, Insrr, Iqch, Irf7, Itga11, Itgb2, Itprip, Jak1, Kcna5,
Kcnj8, Kcnk9, Kctd10, Kctd19, Kif9, Kifc3, Lama1, Lama5, Lamb1, Lamc3, Lat, Ldlr, Lgals3bp, Lrat, Lrp2bp, Lrrc34, Lrrc43, Lysmd3, Mab21l2, Map2k3, Map4k2, Mapk12, Mast4, Mbtps2, Meox1,
Metap1, Mgst2, Micall2, Micos10, Mier3, Mlf1, Mmaa, Mrpl11, Mrpl13, Mrps25, Msto1, Musk, Myh7, Myl12b, Myom3, NAT6, Ncoa4, Ndufa1, Nhs, Nkain3, Nox1, Npc2, Npr1, Nxn, Ofd1,
Or10j5, Or13a1, Or51d1, OR51T1, Or52d1, Otos, Otub2, Oxa1l, Pafah1b3, Pank4, Parn, Parvb, Pbx1, Pcdhga2, Pcnx3, Pcsk4, Pdcd6, Pdgfrb, Pdlim2, Pdss2, Pgpep1l, Phkb, Pi4k2a, Pkdrej, Pkhd1l1,
Pla1a, Plcd4, Plxna3, Poldip2, Polr3k, Ppargc1b, Ppp1r14b, Ppp1r3f, Prpf4, Prss56, Psma7, Psma8, Ptpn18, Pyy, Rab9, Rb1cc1, Rbpms2, Rgs1, Rnf115, Rnf151, Rnft2, Rtl5, Runx1, S100a10, Sack1e,
Sack1h, Sacm1l, Scn9a, Sec24a, Sectm1b, Sell, Sema3b, Serpina11, Sfn, Sgpp1, Slc15a4, Slc24a5, Slc2a2, Slc35h1, Slc36a4, Slc50a1, Slco1c1, Slco5a1, Snapc2, Sncg, Snx22, Snx32, Snx6, Spats1, Spint4,
Srd5a3, Stk33, Stra6, Stx19, Sulf1, Sumo3, Suox, Taar6, Tbc1d15, Tbc1d9, Tbck, Tcf19, Tekt4, Tgfb1, Timd4, Timm22, Timp1, Tle2, Tmco1, Tmem192, Tmem41b, Tmem87b, Tmf1, Traf5, Trappc8,
Trmt112, Tshz2, Tspan17, Tspyl5, Ttc34, Ttll10, Tubb1, Tubgcp6, Tyw1, Ube2d2a, Ube3c, Ucn3, Ufd1, Upk1b, Utp3, Vapb, Vpreb3, Vps18, Vsx2, Wdr45, Wfikkn1, Wnt7a, Zbtb33, Zbtb8os, Zfyve19,
ZNF616

Down-regulated or lower (299):
Krt39, Fbh1, Naa35, Fbxo4, Parp8, Pogk, Zfp553, Drd3, Zfp692, Mboat2, Zfp638, Pabpc5, Clip1, Ccdc9, Zc3h12d, Kcnj9, Cldn19, C11ORF30, Itgb3, Tbc1d10a, Slc3a1, Usp37, Lyrm2, Mex3c, S100g,
Cirbp, C11ORF49, Or1b1, St6galnac1, Ddx46, Kbtbd4, Il17f, Il24, Tm9sf1, Ctps2, Fam89a, Tex13a, Slc30a2, Lhfpl4, Wipi1, Mmp20, Aebp2, Pigl, Lmcd1, Rcn3, Sphk2, Tgm4, C10ORF32, Emilin1, Med30,
Cpped1, CTRB2, Stk26, Mttp, Pfas, Acot2, Gna15, Lsm6, Tagap, Usp30, Efcab6, Zc3h12a, Trim47, Isl2, Serinc4, Cxcl17, Cbx4, Bcap29, Chtf8, Ky, C7ORF34, Fgg, Morc1, Vps13c, Arid3a,
Cdk20, Rgmb, Smc2, Nfe2, Lrrc32, Fkrp, Polr2d, Hal, Nek6, Gdf6, Nags, Atf7ip, Bmp15, C16ORF70, Cdk5r2, Rad9b, Dolk, Syt6, Ctdspl2, Dcaf15, C2ORF73, Rsph6a, Fam167b, Zbtb12, Mprip,
MAGEA11, Srpx2, Cdhr5, Tmem116, Xrcc2, Fkbp14, Cpt1b, Zfp46, Tmem213, Cd7, Angel1, C1ORF56, Usp27x, Psmb8, Scly, Calhm2, Pla2g1b, Tpk1, Rbm28, Tia1, B9d2, Med13l, Cdk5, Pdyn, Gpr156,
Bsnd, C14ORF39, Six2, Ntn1, Or1q1, Nherf1, Tmem150a, Cdx1, Pdzd8, Pfkfb1, Rad54l2, Mpv17l2, C5ORF47, Arhgap33, Slc16a11, Icam2, Araf, Cd3d, Malt1, Kctd15, Rhbg, Ankrd44, Tnfrsf17, Dlgap5, Lrrc61,
Zgpat, Fam32a, Scn5a, Gas7, Cpn1, Prss46, Cd209b, Sirt7, Piga, Zfp143, Mrpl36, Arhgdib, Slc19a3, Lrit1, Msc, Thbs1, AIM1, Gdpd2, Pla2g3, Mapk7, Rnf135, Plscr1, Pla2g5, Polr1g, Exoc3l2,
Chd3, Rrh, Fcmr, Krt16, Usp36, UTP14C, Rarres1, Capg, Zmiz1, Sirpb1a, C15ORF43, TPD52L3, Ctsw, Ftsj1, Pde8b, Tox3, Slc23a1, Agxt, Brox, Plec, Cdca3, Cenpn, Hipk4, Anpep, Ms4a2,
Or10p1, Them5, Gpr4, Rccd1, Dnase2b, Arhgap45, Pus7, Bspry, Marchf3, CHST6, Ccdc158, KIAA1324, Htra4, C1rl, Csn3, Dctn2, Ctsh, Psmc3ip, Crlf1, Mpig6b, Hsd17b4, Trip13, Mccc2, Tert, Rnase10,
Cidec, Dppa5a, Glod5, C9ORF152, Atp23, Zc3h18, Gga1, Fbxl8, Lect2, Prm3, Ccnb3, Dgat2, Lilra5, Mmp13, Pex7, Narf, Slc25a40, Eng, Fndc7, Nhej1, Cwc27, Hycc2, Oaf, Wdr72, Rpl27,
Ada, Zfp36, Nck1, Depdc1a, LOC100132146, Litaf, Larp4b, Derl1, Tgm5, Irf8, Gnat2, Fcamr, Dtx2, Sh3bp2, Eif4ebp1, Epx, Dvl2, Pole2, U2af2, Unk, Bet1l, Fancb, Nqo2, Etv1, Tmem86a,
Lrrc3b, Pdxp, FUT10, Zfp518b, Nnmt, Ace2, Frmd8, Ifrd1, Ccdc12, Rbm34, Senp1, Pkd1l3, Pth2r, Zc3h10, Spata2l, Mlycd, Zmynd10, Rptn, Banp, Cdh26, Nmi, C21ORF91, Mis12, Gatd1
